# ribonuclease p activity

Organism: Homo sapiens
Source: Harmonizome dataset GO Molecular Function Annotations
Set type: molecular function
Association: gene-molecular function associations from curated gene annotations
Measurement: association by literature curation

Catalysis of the endonucleolytic cleavage of RNA, removing 5' extra nucleotides from tRNA precursor. (Gene Ontology, GO_0004526)

Genes (9):
- POP1 (POP1 ribonuclease P/MRP subunit)
- POP4 (POP4 ribonuclease P/MRP subunit)
- POP5 (POP5 ribonuclease P/MRP subunit)
- POP7 (POP7 ribonuclease P/MRP subunit)
- RPP21 (ribonuclease P subunit p21)
- RPP25 (ribonuclease P/MRP subunit p25)
- RPP30 (ribonuclease P/MRP subunit p30)
- RPP38 (ribonuclease P/MRP subunit p38)
- RPP40 (ribonuclease P/MRP subunit p40)

Link: http://amigo.geneontology.org/amigo/term/GO:0004526
